Regulator (lncRNA or gene): TUBA4B (tubulin alpha 4b)
Species: Homo sapiens
Database: LncTarD

Positively regulated targets (1):
- PTEN (phosphatase and tensin homolog): Gastric cancer, cell proliferation(+);cell invasion(+);apoptosis process(-);tumor growth(+);cell metastasis(+);PI3K/AKT signaling pathway(+); PMID 31198405

Negatively regulated targets (1):
- miR-19: Breast cancer, sponge, cell proliferation(-);cell invasion(-); PMID 30720178
